Organism: Homo sapiens
Source: Harmonizome dataset MotifMap Predicted Transcription Factor Targets
Set type: transcription factor
Association: target gene-transcription factor associations predicted using known transcription factor binding site motifs
Measurement: association by computational motif search

Genes (2):
MRPL30, C2orf15

Gene list: Egr-3
early growth response 3. This gene encodes a transcriptional regulator that belongs to the EGR family of C2H2-type zinc-finger proteins. It is an immediate-early growth response gene which is induced by mitogenic stimulation. The protein encoded by this gene participates in the transcriptional regulation of genes in controling biological rhythm. It may also play a role in a wide variety of processes including muscle development, lymphocyte development, endothelial cell growth and migration, and neuronal development. Alternative splicing results in multiple transcript variants encoding distinct isoforms.[provided by RefSeq, Dec 2010] (NCBI Entrez Gene Database, 1960)
